Organism: Gallus gallus
Source: Gene Ontology annotations
Aspect: cellular component
Evidence codes: IEA electronic annotation

Genes annotated directly (1):
- MAU2 (MAU2 sister chromatid cohesion factor): part of, IEA

Further genes annotated to more specific terms (2):
- NIPBLZ
- NIPBL

GO term: SMC loading complex
A protein complex required for the loading of a structural maintenance of chromosome (SMC) complex, such as cohesin, condensin or SMC5/SMC6, onto DNA. Appears to be eukaryotically conserved.
Identifier: GO:0032116
Parent terms: is a nuclear protein-containing complex
Child terms with annotated genes: Scc2-Scc4 cohesin loading complex (3)
